Organism: Rattus norvegicus
Source: Gene Ontology annotations
Aspect: molecular function
Evidence codes: IBA biological aspect of ancestor; IDA direct assay; IEA electronic annotation; ISO sequence orthology; ISS sequence or structural similarity

Genes annotated directly (2):
- Tomt: enables, IEA; ISS; IBA
- Comt (catechol-O-methyltransferase): enables, IDA PMID:12584150; IEA; ISS; IBA; 1 more

GO term: catechol O-methyltransferase activity
Catalysis of the reaction: a catechol + S-adenosyl-L-methionine = a guaiacol + H+ + S-adenosyl-L-homocysteine. Acts on catechols and on catecholamines such as adrenaline or noradrenaline.
Identifier: GO:0016206
Parent terms: is a O-methyltransferase activity; is a S-adenosylmethionine-dependent methyltransferase activity
